Organism: Homo sapiens
Source: DGIdb

Targets (12):
- CYP2C9 (cytochrome P450 family 2 subfamily C member 9): DTC
- C18orf21: PharmGKB
- AR (androgen receptor): DTC
- KCNH2 (potassium voltage-gated channel subfamily H member 2): TEND, TdgClinicalTrial
- ADRB1 (adrenoceptor beta 1): inhibitor; DTC, GuideToPharmacology, TTD
- KCNE1 (potassium voltage-gated channel subfamily E regulatory subunit 1): PharmGKB
- CYP1A2 (cytochrome P450 family 1 subfamily A member 2): DTC
- NOS1AP (nitric oxide synthase 1 adaptor protein): PharmGKB
- CYP2D6 (cytochrome P450 family 2 subfamily D member 6 (gene/pseudogene)): DTC
- CYP3A4 (cytochrome P450 family 3 subfamily A member 4): DTC
- CYP2C19 (cytochrome P450 family 2 subfamily C member 19): DTC
- ADRB2 (adrenoceptor beta 2): inhibitor; DTC, GuideToPharmacology

Compound: SOTALOL
